Organism: Homo sapiens
Source: Enrichr library Tabula Sapiens
Set type: marker genes of a cell type
Resource: https://tabula-sapiens-portal.ds.czbiohub.org/

Genes (100):
ACKR1, ACTG1, ADIRF, B2M, CLDN5, CLU, EEF1A1, EIF1, FAU, FTH1, FTL, GAPDH, HLA-B, HLA-E, ID1, IFI27, IFITM2, IFITM3, IGFBP7, ITM2B, MT-ATP6, MT-CO1, MT-CO2, MT-CO3, MT-CYB,
MT-ND2, MT-ND3, MT-ND4, MYL12A, MYL6, NACA, PTMA, RACK1, RPL10A, RPL11, RPL12, RPL13A, RPL14, RPL15, RPL18, RPL18A, RPL19, RPL21, RPL26, RPL28, RPL29, RPL3, RPL30, RPL32, RPL34,
RPL35A, RPL36, RPL37, RPL37A, RPL39, RPL41, RPL5, RPL6, RPL7A, RPL8, RPL9, RPLP0, RPLP1, RPLP2, RPS11, RPS13, RPS14, RPS15, RPS15A, RPS16, RPS18, RPS19, RPS2, RPS20, RPS21,
RPS23, RPS24, RPS25, RPS26, RPS27, RPS27A, RPS28, RPS3, RPS3A, RPS4X, RPS5, RPS6, RPS7, RPS8, RPS9, S100A10, S100A6, SPARCL1, TMSB10, TMSB4X, TPT1, TXNIP, UBA52, VIM, VWF

Set: Lung-lung Microvascular Endothelial Cell
